ROCK2
Homo sapiens, Harmonizome dataset NURSA Protein-Protein Interactions

Rho-associated, coiled-coil containing protein kinase 2. The protein encoded by this gene is a serine/threonine kinase that regulates cytokinesis, smooth muscle contraction, the formation of actin stress fibers and focal adhesions, and the activation of the c-fos serum response element. This protein, which is an isozyme of ROCK1 is a target for the small GTPase Rho. [provided by RefSeq, Jul 2008] (NCBI Entrez Gene Database, 9475)

Link: http://www.ncbi.nlm.nih.gov/gene/9475
Set type: interacting protein
Association: protein-protein associations by co-occurrence of proteins in complexes recovered using IP-MS
Measurement: protein complex by immuno-precipitation followed by mass spectrometry

Genes (1):
ROCK1
